Organism: Homo sapiens
Source: miEAA, miRPathDB GO Cellular component mature

microRNAs (2):
hsa-miR-218-5p, hsa-miR-8088

microRNA set: cell-cell contact zone
